mitogen-activated protein kinase binding
Sus scrofa, Gene Ontology annotations

Binding to a mitogen-activated protein kinase.

Identifier: GO:0051019
Synonyms: MAP kinase binding; MAPK binding
Parent terms: is a protein kinase binding
Child terms with annotated genes: mitogen-activated protein kinase p38 binding (3)
Aspect: molecular function
Evidence codes: IBA biological aspect of ancestor; IEA electronic annotation

Genes annotated directly (3):
- MAPKAPK2 (MAPK activated protein kinase 2): enables, IBA
- PPM1D (protein phosphatase, Mg2+/Mn2+ dependent 1D): enables, IBA; IEA
- TNIP1 (TNFAIP3 interacting protein 1): enables, IBA; IEA

Genes annotated directly: enables, IEA (10):
PRKG2 DUSP16 ABL1 ATF7 DUSP1 ACE PTPRJ MAP2K7 DUSP2 GCH1

Further genes annotated to more specific terms (2):
- MAPK14 (mitogen-activated protein kinase 14)
- DUSP10 (dual specificity phosphatase 10)
